# ZNF781 (zinc finger protein 781 (pseudogene))

Organism: Homo sapiens
Source: ChEA3 tissue library, skin
Content: genes co-expressed with the factor in samples of this tissue

Co-expressed genes (300):
FITM1, RAB42P1, RP11-116K4.1, RP5-901A4.4, ENPP7P11, RP11-383F6.1, RP5-878I13.2, RP11-169L17.5, RP11-414C16.1, RP11-89K10.2, AC010132.11, TRBV8-2, AF186192.5, SUMO2P4, RP11-576C2.1, CFL1P7, GTF2A1L, RP13-210D15.8, RP11-548K12.3, RP11-822E23.4, AC066692.3, PPATP1, SERINC4, CTD-2313J17.3, CTD-2014N11.2,
UBE2CP3, RP11-448G4.2, KRT18P44, PVRIG2P, RPL23AP46, RPS3P2, RPS3AP49, POLN, CTD-2666L21.2, RUBCNL, HMGA1P3, RP11-301M17.1, RP11-441A11.1, RP4-665N4.4, RP11-133K1.1, PIWIL4, RP11-460G11.2, SLC25A5P9, TRBV7-3, MTCO3P21, HSPBAP1, TCTN3, AC105399.2, NDUFA5P9, RP11-230C9.1,
C1orf167, NAF1, RPL34P17, SLC25A21, FMO4, TPTE2P1, PPP2R3C, PIGBOS1, SUOX, AC009133.23, RP11-124G5.1, ZBTB41, HNRNPA1P36, IFT38, DCLRE1CP1, DYNLL1P2, PGA3, RPS2P2, CEP19, RPL30P7, CDKL3, GSPT2, EEF1A1P38, SLC68A1, TXNDC9,
AC004076.7, NPM1P32, NWD1, RP11-322E11.6, PIP5K1P1, ABITRAM, IFITM2, SNRPD2P1, ZNF222, AC013474.4, RP1-169I5.4, METTL6, RBMS3, CCNT2P1, INCA1, LILRA2, RPL18AP14, TMEM8B, STRN3, PPIEL, CTD-2542C24.2, UNGP1, MRPL37P1, BSND, LDHBP2,
SMIM20, RP5-836E8.1, RP11-345P4.6, NOC2LP1, RP11-472I20.5, SPATA31A7, CTD-2049O17.1, TASL, SDCBPP3, CFAP95, LDLRAD1, RP11-760D2.13, NF1P3, AK3P3, ONECUT3, EEF1A1P26, MGAT4EP, LYL1, TSGA13, CTD-2213F21.1, ZDHHC8BP, PDE6G, LAP3P2, RP11-588L15.1, RP11-20O24.4,
RPL21P111, RP11-722G7.1, SNRPGP10, RP11-805L22.2, RP11-30K9.1, ANXA2P1, RP11-288E14.2, RP11-3K24.2, PRPH2, ZNF500, CCNB1IP1P3, NBR2, FKBP11, LAMTOR3P2, BMP8A, ICA1L, EEF1A1P14, AC005176.2, ZNF813, RP11-302F12.2, GS1-531I17.3, EEF1A1P30, HIGD1AP14, RP11-174E22.2, RP11-226L15.1,
HSPE1-MOB4, TMPRSS11BNL, S100A11P1, CYP17A1, RPL3P7, RP11-793H13.12, EEF1A1P8, SLC30A2, CTD-3105H18.14, TLK1, RFESD, SAR1A, RP11-208P4.1, TWSG1, CFI, EEF1GP8, DIABLO, DPYSL2, MPV17, VAMP5, PDE6B, KRT8P44, RP11-553P9.1, ASMT, IL40,
PLPP5, ANXA2P2, AGBL4, MGST3, MYL10, SRP14, RP11-26H16.1, RP11-229P13.2, RP11-466F5.6, RPL15P18, MPC2, EEF1A1P22, RP11-362F19.2, FKBP7, RP11-111F16.2, AP006285.1, AP006285.2, RP11-382N13.3, RP11-462B18.1, OTUD6A, RP11-665C16.9, RP11-366M4.1, EEF1AKMT3, ZNF230, RPS3AP54,
SKP1, RPL7P59, RP1-40G4P.1, AC107982.4, BOLL, LGI1, B3GNT6, RP11-69L16.5, KRT8P25, RP11-9D8.1, ARL6IP5, RPS26P28, ERN2, LYRM1, STMND1, GLT8D2, TMEM239, FUT6, ACTBP9, AARD, NBPF2P, RP11-113D6.10, BRCC3P1, RGS17, TTC16,
ACTBP1, FTLP3, CAP2, CROT, C2CD4A, CSNK1A1, CACYBPP2, RP11-113C12.4, CDH7, NYAP2, IARS2P1, RPL10P14, FBXW8, BNIP3L, COPS8, CTSE, AC063976.7, RFX3, LAT2, CYP3A43, ACTR3C, FRRS1L, RPL30P4, ZNF880, PHTF1,
RPL7P47, CTTN, HSP90AA6P, RPL7P20, ANKAR, RPL17P43, PHKG1, NR1I3, ASS1P4, ABHD1, LCA5L, CAGE1, RPS27P25, RPL21P12, PDE5A, FOXL2NB, HSPE1P4, ACTG1P11, ACTG1P2, SLC36A2, RP11-234B24.6, PCDHGA10, AC110926.4, ARHGDIG, GARS1P1,
NDUFV2P1, C1QTNF9, AC092155.1, PSMC1P8, MKRN9P, CDHR4, CTD-2369P2.10, AZI2, FLT3LG, NUBP1, NLRP8, IAPP, RPS23P2, SEPTIN7, ZNF235, SLC35E2A, LRRD1, ITPRIPL1, NPM1P39, ZNF280C, CYP8B1, RPL7P27, RPL21P8, SLC36A3, CTD-2063L20.1
